microRNA family: miR-153-3p
Species: Homo sapiens
Database: TargetScan Human 7.2
Method: predicted from conserved seed matches in 3' UTRs; 8mer sites are usually the strongest, then 7mer-m8 and 7mer-A1

Predicted targets whose best site is 3comp (1):
PARD6B

Predicted targets whose best site is 7mer-a1 (331):
RBM7, SPTBN4, RBM26, GALNT3, TBX3, XYLT2, ELOC, ATP2C1, AZIN2, KDM2B, PCDHAC2, EPHA4, KLHL5, DLL4, SH3KBP1, KPNA4, CHRM2, FAT3, PCDHGA6, PCDHA6, CCND2, C17orf75, HNRNPK, MAP3K1, PHF21A,
FBXL4, CPEB2, TLCD4, ZBTB43, RICTOR, PLPPR4, MDGA2, DESI2, CALN1, TMX1, CDH6, RANBP2, TRHDE, UBE2G1, BCL2, CCSAP, AP3B1, NAV1, DTX3, GPR4, GJD2, TCF4, NHSL3, PAXBP1, SKI,
VCL, USP6, TXNDC11, FXR1, DAAM1, SENP7, KMT5B, KREMEN1, GRIK2, C21orf91, HECW1, PPM1K, PCDHGA5, AIDA, TMSB4X, FRMPD4, FMR1, MBD6, UHRF2, RHOU, PCDHA12, ORC4, ZDHHC23, PIGA, FYTTD1,
TRPM3, PCDHA8, CIC, SEMA4F, PCDHA10, PTGFRN, TSHZ1, VSTM2A, PDE4D, RTN4RL1, SBNO2, UNKL, E2F3, NMNAT2, SYT4, MSI2, ERI2, PRRC1, DNAJB4, SOCS5, SLC44A1, ITPR1, ZNF652, ARID4A, RAB11FIP2,
SUSD6, SAR1B, STAU2, ACVR1B, EFHD2, PRKAB2, SLC25A12, RSBN1, ACOT13, AGO3, IQCK, BACH2, PKNOX2, KCNK3, VEZF1, PCDH8, THAP2, PCDHGC5, SESTD1, ATP2B4, IRS2, OXR1, ACVR2A, GPR158, PCDHA7,
PCDHGA4, HDLBP, RALA, FOXO3, FBXO33, CACNA1C, AP5M1, PCDHGB1, NMT2, VASH2, FAF1, HERC3, PHIP, SLC6A15, SMURF1, SP4, IKZF1, TRIO, AL590483.1, CBX5, NCOA2, ZBTB20, ATXN1L, PCDHGA11, PHF7,
TRPS1, TMEM64, DAGLA, PCDHGB7, ANK3, SIX3, USP9X, STIM2, NECTIN3, RASGRF2, ATXN7, TNIK, PCDHA9, PCDHGB6, NF1, HCFC2, DCAF5, SSBP3, PTBP1, PKHD1, HOXC12, CCDC144A, CREB5, CAP1, ZCCHC24,
IKZF5, ZNF703, FAM177A1, ZCCHC2, PCDHA5, KCNA4, ARNT, NDUFB9, ILRUN, GRHL3, MBNL3, FAM168A, TAF4, PCDHGA9, ZDHHC6, SOX6, KCNK12, OTX2, MTRF1L, DCLK1, ELL2, SHC1, BMAL1, PHF3, ZBTB34,
SP8, SLC9A9, KCNH7, PCDHGB2, YTHDC1, STMN2, KCNQ3, TXLNG, ZC3H12C, PRKG1, NAA15, ATG5, CPEB4, PCDHGC4, SS18, ZNF521, IPO7, B3GAT2, PPP1R12B, PLEKHM1, DAB2, ELK4, PCDHGA3, PPP1R12A, PTF1A,
IGF1R, CLCN3, PCDHGA12, MEF2C, BRMS1L, WWP1, KIAA1549, SCN5A, GAN, PCDHA13, MFHAS1, CYTH3, MON2, RP11-1055B8.7, UBR7, GLCE, PCDHGC3, UBFD1, GPHN, NR3C2, ZEB2, NBEA, PCDHAC1, ADAMTS8, ATAD2B,
HECW2, PELI1, ARID1A, AC012123.1, SATB1, SCN3A, ZNF148, PCDHGA1, HOXC8, AZIN1, CRMP1, RUNX2, PCDHGA2, IRX2, PCDHA11, CRTC1, FERMT2, DOC2A, PCDHA3, PCDHGA8, PHF13, DKK2, MTDH, TCERG1L, PCDHGA10,
SGIP1, HCN1, AKT3, LCOR, WWC2, ZBTB10, NEK9, TBX2, STIMATE, ADD1, ABHD13, ZMIZ1, PCDHGB3, STRN, NOVA1, SPTBN1, ATP2A2, PRDM16, PCDHGA7, LRRC57, CREBRF, NEFM, JOSD1, PCDHA1, PIP4P2,
KCNIP4, DEXI, ZZEF1, MPPED2, ZDHHC20, MYO5A, WRNIP1, SOCS2, KCTD9, SPRY2, RAB7A, JAKMIP3, PCDHA2, FAM124A, IRF2, RUNX1T1, ZDHHC2, SYN1, PCDHA4, KCNB1, PCDHGB4, ANKRD52, SOST, MFN1, AFF4,
KCNK10, LRIG3, KCNMB2, ZBTB7B, TMEM170B, WNK3

Predicted targets whose best site is 7mer-m8 (276):
PTEN, SMAD5, RYR2, ZSWIM5, SLC24A4, CMC1, ROCK2, DMXL2, KANSL1, UBA2, TNRC6B, GPCPD1, PKN2, ZNF385D, CROT, KCTD5, WIPF2, SRSF1, PDP1, ZNF462, JARID2, KMT2B, BBX, GAREM1, FYN,
FIGN, ARL4A, HS6ST1, SPTSSB, TLK1, GRIK3, SLC35A3, SMARCA5, APP, HOXC11, TET3, CHST15, KBTBD8, ELAVL2, HELZ, ORC2, FRS2, SMIM14, ZSWIM6, PHOSPHO1, NUP58, CTDSPL2, MORC3, LDLRAD4, LRP12,
UBXN2A, FRK, GPR37, SESN3, MEF2A, CEP350, LMAN1, KCTD6, ZFYVE9, SMARCC1, CNN3, FOXO1, LINGO3, GMCL1, SOX11, IFNAR2, CAMKK2, UBN2, ZFPM2, TNRC6C, PDS5A, PDE3B, RIC8B, CAMK2G, SMIM13,
PPRC1, TMEM178A, TIA1, CSNK1A1, TSC22D4, ZNF609, CLTC, PTPRD, DCP1A, TRMT9B, REST, VPS37A, ZNF592, SLC10A3, EIF1AX, FAM135B, PTAR1, TBC1D30, FEM1C, TRAK2, TNRC6A, EXT1, PTPN14, PCDH7, SLC9A6,
SEPTIN11, HACD2, TAF5, LRRC40, SNCA, TMEM25, ADO, LNPEP, CASK, KCNIP2, RGS7BP, TMEM181, ATXN7L3B, DLX1, RCAN3, IKZF2, MAT2A, DCAF10, TMED8, VIRMA, HNRNPA0, POU4F1, ANKRD40, POU2F1, RPL36A-HNRNPH2,
SNAP25, CADM3, PRKACB, FAM184B, LARP1, SLC38A1, CREBBP, MFAP3L, PPARGC1A, PPARGC1B, SP3, WDR47, CANX, SLAIN2, CHM, UBR1, LRCH1, LGI2, ASXL1, IARS1, CFL2, C2CD2, TRIM71, MAPK4, RCHY1,
ROCK1, PROX1, PLPBP, RYK, UBE3B, PTCHD4, RCOR1, ATP8A1, FSD1L, HLCS, TRAF3, SETD7, MYB, TP53INP1, CUX2, CAND1, MAFA, PIAS2, ATP13A3, TOR1AIP1, PLXNA4, ADAM10, APC, ZBTB21, PXK,
WASF2, MIDEAS, USP28, NUFIP2, CITED2, ZC2HC1A, PPP3CA, CCNJ, MAPK1IP1L, UXS1, DLG2, ANO3, FGFR2, PCNX1, KLF3, CHD1, HAUS3, MIER3, LAMP1, UBE2W, FBXL3, EPC1, ARPP19, FZD4, APLP2,
CAMK1D, CLMP, MAGI1, FRMD5, DLGAP2, DCP2, SCAMP5, IDE, FAM171A1, GATAD2A, MRE11, ZMYND11, PPM1D, LPGAT1, BPNT2, APBB2, BOD1L1, KMT2A, DNM3, SUN1, PDE7A, LAMP5, TMEM168, NAV3, AKAP6,
STX1B, PDGFA, SPTY2D1, CELF2, CLASP2, EBF2, TFDP2, GOLPH3, ZNFX1, KIF20A, DAB1, MOSMO, ZMAT3, GALNT7, METAP1, HIPK3, NRARP, MCL1, ZNF146, RNF152, GLCCI1, SRC, FAT2, TJP1, RO60,
EML6, YBX1, ASIC2, ZNF827, ELAVL4, SPRED1, CDK13, C5orf24, ONECUT1, AFF1, SRPK1, VIL1, PTCHD3, DPYSL5, CYFIP2, SYT1, C6orf62, GNAI3, SPOPL, SLC30A3, PRR16, CDK8, GXYLT1, TES, BMPR2,
GKAP1

Predicted targets whose best site is 8mer (278):
BTBD7, ADAM19, SLC36A2, ACAP3, KCNA6, FBXO32, KATNIP, HNRNPA1, CREM, CDH4, SORL1, SGK3, PAX2, XKR4, PLEKHA3, C6orf120, YIPF2, POFUT1, ME1, NFIA, SYT10, GJA9, DUSP3, IGSF10, OTUD4,
NFYA, EFNA4-EFNA3, NCAM2, MAP4K5, SLC35B4, PLCB1, NFATC3, ANGPT1, GRIK4, UNC5C, TLCD2, RBAK, RABGAP1, PEA15, WIPF1, RPS6KB1, GXYLT2, DDI2, AGO1, VWA5B2, LZIC, PITPNB, TENT4A, RNF26, KCNQ4,
NXPE3, SNTB2, ING2, DPY19L1, ROR1, XKR7, TESK2, USP44, SLC4A4, PCLO, RGS17, SEPTIN8, DDIT4, SEC22A, JAG1, CBFB, MIMS2, ROBO2, NFIB, RAI14, TAGLN3, FBXO8, HEY2, FURIN, BAG4,
SLC25A53, CADM2, KLF7, PALM2, KCNC3, ARK2C, ZBTB26, TMEM233, SH3BP4, PXDN, AUTS2, PDP2, NFATC2, FBRSL1, BSN, SPIC, TM9SF3, NEUROD2, NEUROD4, UTY, FFAR4, ERO1B, BPTF, ABAT, TTC28,
RPL22, OSBPL6, MTF2, MTMR12, ZCCHC14, RNGTT, TGFB2, MBTD1, SLC16A7, ATOSA, NAV2, KCTD16, USP49, NR5A2, PURA, KDM7A, DYRK1A, MYCBP, CMIP, A1CF, ADGRA2, KDM6A, ANKRD50, CKAP4, TPCN1,
SIGMAR1, ARF1, DOT1L, SNAI1, KLF5, PIK3R1, ENSG00000267618, EEIG1, IFFO2, TMEM151B, GOLGA8N, FLRT2, OTUD7B, EPDR1, TSPYL2, RYR3, CDON, SCN8A, MDN1, CLCN4, RALGPS2, AAK1, NXF1, SMARCD2, RPS6KA5,
SH2B3, MAP2K6, SEMA4G, RBBP5, ZNF35, B4GALT1, NOL4L, NFASC, STYX, HTR1F, XYLT1, CELF6, NFIC, CCSER2, DACH1, NUDT4, ATP2B2, CACNB4, JADE1, MOV10, ABCC12, SCRT2, ARHGEF40, UTRN, TTYH3,
RNF169, RAD54L2, CIB2, ASB7, SRSF10, FAM168B, ACTN4, INHBB, MIOS, TFEC, STK16, VAMP2, CLCN5, GLRA3, PBXIP1, SCML1, NUFIP1, KLHL3, TP53INP2, MATN2, SERTAD2, ANKRD10, KCNH5, ITSN2, INHBA,
NPTN, ADAM23, RAP2B, PTCH1, PTPN3, ZC3HAV1, ZNF654, SPHK2, WDR26, RFFL, MTF1, SLCO5A1, TET2, NEUROD6, KDSR, NEBL, KCND1, GRB2, NXNL2, KLF13, ONECUT2, C8orf44-SGK3, INO80D, CCNT1, ANK1,
QKI, PRDM2, RASL12, SCML2, KPNA5, KDM5A, CACNA1B, GAB1, STEAP2, CAPN15, KCNA1, SUN2, SP9, HMCES, NFE2L2, TMEM192, PXMP4, MKNK2, DMD, RASA1, EFNB2, TBPL1, CCDC50, BEND4, C9orf40,
TGFBR2, ZBTB2, DVL3, ZNF704, UBE2K, SYDE2, NEUROD1, GRIP1, SGMS2, TBC1D19, LIMS1, MYCL, FHIP1A, DSE, LAMC1, MITF, USP31, SGCD, ZDHHC1, RABL3, SNPH, GFPT2, FZD3, RASSF4, NAA50,
ZNRF2, ANKRD29, LHX9
